protein import into the intermembrane space via the disulfide relay system
Bos taurus, Gene Ontology annotations

The import of small cysteine-containing proteins from the cytosol across the outer mitochondrial membrane via the TOM complex driven by oxidative folding.

Identifier: GO:0160203
Synonyms: MIA pathway; mitochondrial disulfide relay system; mitochondrial intermembrane space assembly pathway
Parent terms: is a protein import into mitochondrial intermembrane space
Aspect: biological process
Evidence codes: ISS sequence or structural similarity

Genes annotated directly (1):
- CHCHD4 (coiled-coil-helix-coiled-coil-helix domain containing 4): involved in, ISS
